GO term: Toll-like receptor 2 binding
Species: Macaca mulatta
Database: Gene Ontology annotations
Description: Binding to a Toll-like 2 protein, a pattern recognition receptor that binds microbial pattern motifs to initiate an innate immune response.
Identifier: GO:0035663
Synonyms: TLR2 binding
Parent terms: is a Toll-like receptor binding
Aspect: molecular function
Evidence codes: IBA biological aspect of ancestor; IEA electronic annotation

Genes annotated directly (4):
- TIRAP (TIR domain containing adaptor protein): enables, IEA; IBA
- TLR1 (toll like receptor 1): enables, IBA; IEA
- TLR10 (toll like receptor 10): enables, IBA
- TLR6 (toll like receptor 6): enables, IBA; IEA
